# phosphate ion transport

Organism: Homo sapiens
Source: Gene Ontology annotations
Aspect: biological process
Evidence codes: IDA direct assay; IEA electronic annotation; ISS sequence or structural similarity; TAS traceable author statement

The directed movement of phosphate ions into, out of or within a cell, or between cells, by means of some agent such as a transporter or pore.

Genes annotated directly (9):
- SLC20A2 (solute carrier family 20 member 2): involved in, IEA
- SLC20A1 (solute carrier family 20 member 1): involved in, IEA
- SLC17A6 (solute carrier family 17 member 6): involved in, ISS
- SLC17A1 (solute carrier family 17 member 1): involved in, TAS PMID:8867793
- SLC34A3 (solute carrier family 34 member 3): involved in, IDA PMID:11880379
- SLC17A3 (solute carrier family 17 member 3): involved in, ISS
- SLC34A2 (solute carrier family 34 member 2): involved in, IDA PMID:10329428; IDA PMID:10610722; IDA PMID:12488042
- SLC17A7 (solute carrier family 17 member 7): involved in, TAS PMID:8632143; ISS; IEA
- SLC34A1 (solute carrier family 34 member 1): involved in, IDA PMID:8327470; IDA PMID:8898024; IDA PMID:9530108

Further genes annotated to more specific terms (10):
XPR1, VDR, ANKH, SLC17A4, SLC37A1, SLC37A2, SLC37A4, SLC25A3, SLC25A10, SLC17A8

Identifier: GO:0006817
Parent terms: is a inorganic anion transport
Child terms with annotated genes: phosphate ion transmembrane transport (15); sodium-dependent phosphate transport (8)
